Organism: Homo sapiens
Source: ENCORI (starBase), predicted sites supported by Argonaute CLIP-seq

Targets (687):
ABCC5, ABHD6, ABL2, AC004832.3, AC104452.1, AC124312.1, ACAP2, ACER2, ACER3, ACHE, ACSL4, ADAM9, ADAR, ADCK2, ADIPOR2, AEN, AGBL5, AGO4, AGTRAP, AHCYL1, AIFM1, AK4, AL031708.1, AL049629.2, ALDH3A2,
ALDH5A1, AMER2, AMT, ANAPC16, ANKFY1, ANKLE2, ANKRD33B, ANKRD50, ANKRD52, ANPEP, AP001453.3, AP001931.2, AP002748.5, AP002990.1, AP2B1, AP3M1, APBB1, APBB2, APC, APLP2, APPBP2, ARCN1, AREL1, ARFGEF3, ARHGEF2,
ARID3A, ARID3B, ARIH1, ARK2N, ARL1, ARRDC4, ASPH, ATL2, ATRAID, ATRN, ATXN1, ATXN2, B3GLCT, BACE1, BAG4, BAZ2A, BBC3, BBS1, BCCIP, BPNT2, BRCC3, BRD8, BRIP1, BRWD1, BRWD3,
C19orf12, C2orf68, CACNB2, CALM2, CAPN1, CAPRIN1, CARM1, CASZ1, CBFB, CCDC47, CCNF, CCNJL, CCR7, CD34, CD59, CDC14B, CDC25A, CDC42BPA, CDC42BPG, CDC42SE1, CDCA4, CDH13, CDH5, CDK19, CDR2L,
CDS2, CELF1, CELSR2, CEP68, CEP97, CFLAR, CHD1, CHD7, CHTF8, CLDN12, CNNM4, CNRIP1, CNTNAP1, COQ9, CPEB4, CPSF6, CRAMP1, CRB2, CSNK1G1, CTDSP2, CTNNA1, CTNND1, CYREN, CYTH1, CYTH2,
DAAM1, DAZAP2, DBNL, DDX3X, DDX42, DDX5, DENND11, DENND5B, DERL2, DERPC, DESI1, DGKD, DHX33, DHX8, DIO2, DIP2A, DIRAS1, DLG2, DLG3, DOCK3, DPH2, DRAM2, DST, DTX4, DUS1L,
DUSP3, DUSP6, DUSP7, DYRK2, E2F2, E2F3, ECE1, ECHDC1, ECI1, EDEM1, EEF1G, EFNB2, EHD1, EIF1AD, EIF2S1, EIF4B, EIF5, ELF4, ELP2, ELP6, EMCN, EMSY, ENAH, ENPP1, EPB41L4A,
EPHA4, EPHA7, EPS8L2, ERBB4, ERGIC1, ERLIN2, ESRRA, ETS1, ETV3, EXOC7, FAHD2A, FAM107A, FAM217B, FAM219B, FAM234B, FAM47E-STBD1, FANCC, FAT4, FBXL19, FECH, FEM1A, FGD4, FGF5, FKBP2, FLRT2,
FMR1, FNDC3B, FOXD2, FOXM1, FOXQ1, FOXRED2, FSTL1, FUT1, FUT4, FZD4, G3BP2, GABRA4, GAREM1, GATAD2A, GDE1, GEMIN2, GFM1, GGA2, GINS3, GJA1, GK5, GLYR1, GMFB, GNAL, GNS,
GOLGA8A, GOLGB1, GPAM, GPC1, GPD1L, GPR107, GPR160, GRB10, GRHL1, GRIA4, GSK3B, GTPBP2, GUCD1, H6PD, HAS3, HAUS7, HDDC3, HDGF, HEG1, HELLS, HIC2, HIPK2, HIPK3, HMGA2, HOMER1,
HOXD1, HPCAL1, HTATIP2, HYCC2, IBA57, ICOSLG, IER3IP1, IFNAR2, IL11, IL1A, IL24, ILF3, INO80D, INPP4A, IP6K1, IPMK, IQGAP1, IRAK1, IRF1, IRF4, IRGQ, IST1, ITGA2, ITGA5, ITGA8,
ITPRIPL2, JADE3, JMJD1C, JUP, KCNC1, KCNC2, KCNIP4, KCNQ3, KCTD15, KDM3B, KDM7A, KIAA0040, KIAA1549L, KIF1B, KLF13, KLF16, KLF3, KLF5, KLHL24, KMT2C, KMT2D, KMT5C, KPNA6, LACC1, LAMA4,
LANCL1, LAPTM4B, LASP1, LCLAT1, LCOR, LCORL, LDB1, LEPROT, LFNG, LHFPL2, LIN28B, LIPA, LMLN, LNPEP, LONRF2, LPP, LRP10, LRP3, LRRC8B, MAFG, MAN1A2, MAN1B1, MAP2K4, MAP2K7, MAP3K1,
MAP3K11, MAP6, MAPK12, MAX, MCAM, MCF2L, MCL1, MED1, MED22, MEF2D, MFHAS1, MGA, MGAT4A, MGAT5, MICU1, MIDEAS, MIMS2, MINK1, MLEC, MLF2, MON1B, MRPL30, MRPL35, MRPS25, MRPS34,
MSI1, MTCL2, MTFP1, MTHFD2, MTR, MXD4, MYLK, MYO1E, NAA15, NAP1L1, NBEAL2, NCAM2, NCDN, NCLN, NCR3LG1, NDFIP2, NDUFA5, NDUFS3, NECAB3, NEK7, NEMP1, NF2, NFIB, NFS1, NHSL3,
NIBAN2, NIN, NIP7, NIPA1, NIPBL, NKAPD1, NOL4L, NR6A1, NRBP2, NRF1, NTN1, NTRK3, NUP210, NXPE3, OAZ2, ONECUT2, ORC5, OSBP, OSBPL9, OXCT1, P4HB, PABPC1, PAFAH1B1, PALLD, PANK2,
PAQR4, PARM1, PBX1, PCSK7, PCTP, PCYT1A, PDCD4, PDE8A, PEAK1, PELI2, PGP, PGRMC2, PHACTR2, PHACTR3, PHC1, PHF12, PI4K2B, PIK3C2B, PKP4, PLEKHA1, PLEKHN1, PLK3, PNMA5, PNPO, PODXL,
POLR1G, POLR3H, POMT2, POU2F1, POU3F2, PPARA, PPARGC1B, PPM1F, PPP1CB, PPP1R37, PPP2CA, PPP4R3A, PPT1, PRKAA2, PRKCE, PRPF39, PRPF40A, PRTG, PSD3, PTBP3, PTCH1, PTPRB, PTPRF, PTPRJ, QKI,
QSOX2, RAB15, RAB3D, RAB6B, RAD51D, RALGPS2, RAPGEF5, RAPGEFL1, RASA2, RASAL2, RASSF3, RBAK, RBFOX2, RBM20, RBM8A, RDH11, REL, REPIN1, RERE, REST, RETREG2, RFC5, RGL1, RGMB, RIT1,
RMND5A, RNF11, RNF144A, RNF44, RNMT, RORA, RPIA, RPL22, RPL37, RPLP0, RPN1, RPS2, RREB1, RRP36, RRP7A, RTTN, RUFY3, RUSC2, RYBP, SARM1, SBNO1, SCARB2, SCARF1, SCML2, SCRN1,
SCRT2, SEL1L, SEL1L3, SEMA4B, SEMA4C, SEMA4D, SEPTIN11, SEPTIN8, SERBP1, SERTAD3, SETD6, SETD7, SGPL1, SH2B3, SH3BP5L, SHTN1, SIDT1, SIGMAR1, SIK2, SIM1, SIRAL2, SIX1, SLC1A2, SLC23A2, SLC26A2,
SLC26A6, SLC2A10, SLC30A10, SLC35A4, SLC35G1, SLC39A9, SLC44A1, SLC67A2, SLC68A1, SLC6A14, SLC6A6, SLC71A2, SLFN5, SLITRK1, SMAP1, SMARCD2, SMC1A, SMG1, SMOC1, SMURF1, SNN, SNRPN, SNURF, SNX25, SNX27,
SORT1, SOX11, SP1, SP3, SP6, SPRED1, SS18, ST8SIA3, STARD13, STARD7, STAT3, STBD1, STEAP3, STIMATE, STK24, STX6, STXBP5L, SUFU, SUMO3, SV2A, SVIL, SVIP, SWSAP1, SYDE2, SYNJ1,
SYPL1, SYT7, SYVN1, TACC1, TAF1C, TAF5L, TBL3, TDG, TENT5A, TET2, TGOLN2, THAP11, THEMIS2, THRA, TIA1, TLE3, TMBIM1, TMCC2, TMED9, TMEM120B, TMEM127, TMEM135, TMEM170A, TMEM177, TMEM201,
TMEM237, TMEM50A, TMF1, TMOD2, TMTC2, TNFAIP3, TNFRSF1B, TNPO1, TNRC6A, TNS3, TOB2, TOR2A, TP53BP1, TP53INP1, TPM4, TPPP, TRAF6, TRIAP1, TRIM5, TRIM71, TRPS1, TSEN54, TSPAN12, TSPAN14, TTPAL,
TUBG1, TXNRD1, UBE2L3, UBE2R2, UBE2Z, UBN1, UBN2, UBR2, UBR7, UBXN2A, UBXN7, UFM1, UGGT2, ULBP1, UNC5B, URM1, USP7, VAMP8, VAPB, VASH1, VEZF1, VPS4B, WARS1, WDR1, WIPF3,
XRCC2, YOD1, YRDC, YWHAB, YWHAZ, ZBED1, ZBTB34, ZBTB38, ZBTB4, ZBTB40, ZC3H7B, ZCCHC24, ZCCHC8, ZDBF2, ZDHHC7, ZDHHC9, ZNF12, ZNF148, ZNF254, ZNF281, ZNF343, ZNF362, ZNF385A, ZNF395, ZNF460,
ZNF518A, ZNF543, ZNF624, ZNF655, ZNF689, ZNF697, ZNF827, ZNRF3, ZSCAN29, ZSWIM3, ZSWIM4, ZSWIM6

microRNA: hsa-miR-670-5p
